S6EZL2
Caenorhabditis elegans, GTRD 18.06

Method: at least one ChIP-seq meta-cluster of the factor in the promoter, -1000 to +100 bp from the transcription start site

Bound genes (33):
- alg-5 (Protein argonaute-2)
- C16C2.7 (ncRNA)
- C30E1.9 (ncRNA)
- C51E3.12 (ncRNA)
- cls-2 (Protein CLASP-2;TOG domain-containing protein)
- drr-2 (RRM domain-containing protein)
- eat-16 (RGS domain-containing protein;Regulator of G-protein signaling 7)
- egl-3 (Neuroendocrine convertase 2)
- epc-1 (Enhancer of polycomb-like protein)
- F19C6.11 (ncRNA)
- F19C6.2 (uncharacterized protein)
- F44E5.4 (Heat shock protein 70)
- F44E5.5 (Heat shock protein 70)
- F47F6.13 (ncRNA)
- F47F6.15 (ncRNA)
- F56F3.10 (ncRNA)
- F56F3.11 (ncRNA)
- fic-1 (Protein adenylyltransferase fic-1)
- gldi-8 (C2H2-type domain-containing protein)
- grk-1 (G protein-coupled receptor kinase 1)
- his-67 (Histone H4)
- his-68 (Histone H2A)
- ifet-1 (Translational repressor ifet-1)
- K01G5.10 (Haloacid dehalogenase-like hydrolase domain-containing protein 3)
- pqn-51 (Prion-like-(Q/N-rich)-domain-bearing protein)
- R107.5 (uncharacterized protein)
- rps-3A (Small ribosomal subunit protein eS1)
- set-16 (PHD-type domain-containing protein)
- tasp-1 (TASPase homolog)
- tent-5 (polynucleotide adenylyltransferase)
- WBGene00016041
- Y111B2A.12 (WD_REPEATS_REGION domain-containing protein)
- Y111B2A.34 (ncRNA)
